# Germinal Centre (GC)-like cell, Endometrium, Endometrial Cancer

Organism: Homo sapiens
Source: CellMarker 2.0
Tissue: Endometrium
Condition: Endometrial Cancer

Marker genes (4):
- BCL6 (BCL6 transcription repressor): experiment (PMID 35296668)
- BHLHE40 (basic helix-loop-helix family member e40): experiment (PMID 35296668)
- HMGB2 (high mobility group box 2): experiment (PMID 35296668)
- MKI67 (marker of proliferation Ki-67): experiment (PMID 35296668)

Papers: Tertiary lymphoid structures critical for prognosis in endometrial cancer patients. Nature communications 2022 (PMID 35296668)
